Organism: Homo sapiens
Source: miEAA, GO Annotations indirect mature

microRNAs (35):
- hsa-miR-30b-3p
- hsa-miR-4667-3p
- hsa-miR-342-3p
- hsa-miR-450a-1-3p
- hsa-miR-6779-5p
- hsa-miR-3913-5p
- hsa-miR-4287
- hsa-miR-6788-5p
- hsa-miR-1273h-5p
- hsa-miR-4685-3p
- hsa-miR-4728-5p
- hsa-miR-4469
- hsa-miR-3689b-3p
- hsa-miR-1228-3p
- hsa-miR-887-5p
- hsa-miR-7977
- hsa-miR-589-3p
- hsa-miR-4795-5p
- hsa-miR-6883-5p
- hsa-miR-7113-3p
- hsa-miR-149-3p
- hsa-miR-7106-5p
- hsa-miR-6799-5p
- hsa-miR-30c-1-3p
- hsa-miR-6867-3p
- hsa-miR-3689a-3p
- hsa-miR-3689c
- hsa-miR-6785-5p
- hsa-miR-1470
- hsa-miR-383-3p
- hsa-miR-6780a-5p
- hsa-miR-3122
- hsa-miR-30c-2-3p
- hsa-miR-6513-5p
- hsa-miR-484

microRNA set: RNA endonuclease activity, producing 5'-phosphomonoesters (GO:0016891)
